Organism: Xenopus tropicalis
Source: Alliance of Genome Resources disease annotations
Evidence codes: IEA electronic annotation

Associated genes (1):
- otoa (otoancorin): implicated via orthology, IEA based on OTOA (Hsa), Otoa (Mmu)

Disease: autosomal recessive nonsyndromic deafness 22
An autosomal recessive nonsyndromic deafness that is characterized by prelingual onset with severe to profound, stable hearing loss and has material basis in mutation in the OTOA gene on chromosome 16p12.
Identifier: DOID:0110480
Synonyms: autosomal recessive deafness 22; autosomal recessive nonsyndromic hearing loss 22; DFNB22; OTOA-related condition; OTOA-RELATED DISORDERS
Parent terms: is a autosomal recessive nonsyndromic deafness
